N-acylethanolamine metabolic process
Canis lupus familiaris, Gene Ontology annotations

The chemical reactions and pathways involving N-acylethanolamines. An N-acylethanolamine is an ethanolamine substituted at nitrogen by an acyl group.

Identifier: GO:0070291
Synonyms: N-acylethanolamine metabolism; NAE metabolic process; NAE metabolism
Parent terms: is a primary alcohol metabolic process
Aspect: biological process
Evidence codes: IBA biological aspect of ancestor; IEA electronic annotation

Genes annotated directly (1):
- GDPD3 (glycerophosphodiester phosphodiesterase domain containing 3): involved in, IEA

Genes annotated directly: involved in, IBA; IEA (4):
A0A8I3N6R7, GDE1, GDPD1, NAPEPLD
